Organism: Bos taurus
Source: Gene Ontology annotations
Aspect: molecular function
Evidence codes: IEA electronic annotation

Genes annotated directly (3):
- CHST11 (carbohydrate sulfotransferase 11): enables, IEA
- CHST13 (carbohydrate sulfotransferase 13): enables, IEA
- CHST8 (carbohydrate sulfotransferase 8): enables, IEA

GO term: dermatan 4-sulfotransferase activity
Catalysis of the reaction: n 3'-phosphoadenylyl sulfate + dermatan = n adenosine 3',5'-bisphosphate + dermatan 4'-sulfate + n H+.
Identifier: GO:0001537
Parent terms: is a dermatan sulfotransferase activity
